Organism: Rattus norvegicus
Source: Rat Genome Database disease ontology annotations
Evidence codes: ISO sequence orthology

Genes annotated directly (1):
- Adcy5 (adenylate cyclase 5): ISO from OMIM; ISO from ClinVar PMID:25741868

Disease: NEURODEVELOPMENTAL DISORDER WITH HYPERKINETIC MOVEMENTS AND DYSKINESIA
This disease is an autosomal recessive complex neurologic disorder characterized by severe global developmental delay with axial hypotonia, impaired intellectual development, poor overall growth, and abnormal involuntary hyperkinetic movements, including dystonia, myoclonus, spasticity, and orofacial dyskinesia.
Identifier: DOID:9000100
Synonyms: NEDHYD
Parent terms: is a Hyperkinesis; is a Neurodevelopmental Disorders
